abnormal uterine spiral artery morphology
Mus musculus, Mouse Genome Informatics, Mammalian Phenotype annotations of single-gene genotypes

any structural anomaly of the corkscrew-like arteries in premenstrual or progestational endometrium; uterine spiral arteries play a vital role in supplying nutrients to the placenta and fetus, and are thus remodeled into highly dilated inelastic vessels by the action of invading trophoblast (physiological change)

Identifier: MP:0012726
Synonyms: abnormal coiled artery of the uterus; abnormal decidual spiral artery morphology; abnormal endometrial spiral artery morphology; abnormal maternal spiral artery morphology
Parent terms: is a abnormal maternal decidual layer morphology

Genes whose perturbation gives this phenotype (3):
- Adgrg6 (adhesion G protein-coupled receptor G6): Adgrg6<em2Jlp>/Adgrg6<em2Jlp> PMID:34767447
- Prl7d1 (prolactin family 7, subfamily d, member 1): Prl7d1<em1Liga>/Prl7d1<em1Liga> PMID:31012985
- Tyrobp (TYRO protein tyrosine kinase binding protein): Tyrobp<tm1.1Viv>/Tyrobp<tm1.1Viv> PMID:15878887
